Organism: Caenorhabditis elegans
Source: Gene Ontology annotations
Aspect: cellular component
Evidence codes: IBA biological aspect of ancestor; ISS sequence or structural similarity

Genes annotated directly (2):
- msh-2 (DNA mismatch repair proteins mutS family domain-containing protein): part of, IBA; ISS PMID:12072462
- msh-6 (DNA mismatch repair protein): part of, IBA; ISS PMID:12072462

GO term: MutSalpha complex
A heterodimer involved in the recognition and repair of base-base and small insertion/deletion mismatches. In human the complex consists of two subunits, MSH2 and MSH6.
Identifier: GO:0032301
Synonyms: MSH2/MSH6 complex
Parent terms: is a mismatch repair complex; is a nuclear protein-containing complex
